Organism: Homo sapiens
Source: Enrichr library DepMap CRISPR GeneDependency CellLines 2023
Set type: genes whose CRISPR knockout reduces the fitness of a cancer cell line
Resource: https://depmap.org/

Genes (362):
ABCB10, ACD, ADNP, AHR, AIP, ALG10B, AMY2A, ANKRD39, AP4E1, APH1A, API5, AQP7, ARHGAP11A, ARHGEF11, ARHGEF5, ARMC10, ASCC3, ASCL5, ATL1, ATP5MC1, ATP5ME, AURKAIP1, BARD1, BCL9, BIRC6,
BMP8B, BNIP3, BORCS5, BPNT1, BRAF, BRCA1, BTRC, C10orf105, C12orf56, C16orf90, C17orf58, C1QBP, C1QTNF4, C2orf68, C8orf33, CALCA, CASC3, CAST, CCDC87, CD276, CD3D, CDCP1, CENPX, CEP55, CEP97,
CFAP57, CITED4, CKS2, CLK2, CMKLR1, CNIH4, CNOT2, CNOT7, CNOT9, COA7, COASY, COP1, COQ2, COX11, COX4I1, COX5B, COX6B1, CPAMD8, CRHR1, CSH2, CSKMT, CTDNEP1, CUTA, CYB5R4, CYC1,
CYP27B1, DAZL, DDN, DEFB129, DERL2, DMAC1, DNAJA1, DPM2, DPM3, DPY19L4, DUSP22, DUSP4, DUXA, EEF1AKMT3, EGLN1, EHMT2, EIF5B, ELOF1, EMC8, ENDOG, ENKD1, ENSA, EP300, ERBB4, ERCC6L2,
FAF2, FAM204A, FAM229A, FANCF, FAR2, FDX1, FEM1B, FERMT2, FFAR2, FLRT1, FOSL1, FOXO3B, FPGS, GAREM2, GLIPR1L1, GOLGA6B, GOLGA6D, GPC2, GPX8, H1-2, H2AC25, H2AC7, H2AC8, H2BC18, H2BC3,
H3-3B, H3C7, H4C4, HAPSTR1, HCFC1R1, HECTD1, HELZ, HIKESHI, HJV, HNRNPA0, HNRNPA1L2, HOXC10, HOXC11, HOXD13, HOXD9, HSPA13, INTS10, IQCH, IRX3, ISYNA1, ITGAV, JTB, KAT2A, KAT7, KCNA3,
KIAA1143, KIF14, KLF16, KLHL11, KRAS, L3HYPDH, LAMTOR4, LLPH, LMNB1, LMTK2, LRCH3, LTB4R, MAML2, MANF, MAP1LC3B, MAP2K7, MAP7, MAPK1, MATR3, MBTD1, MCMBP, MDM2, MEAF6, MED10, MED19,
METRN, METTL17, MFNG, MFSD1, MICOS10, MIMS1, MITF, MIX23, MKRN1, MLX, MMP17, MPV17L2, MRPL12, MRPL16, MRPL19, MRPL23, MRPL28, MRPL47, MRPL48, MRPL50, MRPL58, MRPS18B, MRPS30, MSI2, MT2A,
MTFMT, MUS81, MZT2A, NACA2, NAF1, NAGLU, NASP, NDUFA2, NDUFA6, NDUFA7, NDUFA9, NDUFB11, NDUFB4, NDUFB6, NDUFB8, NDUFC1, NDUFS1, NDUFS2, NDUFS3, NDUFV1, NDUFV2, NFATC2, NFE2L3, NFKBIE, NIPBL,
NISCH, NKAIN4, NPB, NPEPPS, NRBF2, NUFIP2, OCLN, OR2C3, OR4C46, OR4N2, OR8A1, P3H4, PCDHGC3, PDCD6IP, PDS5A, PDSS1, PDZD4, PHC1, PIGH, PIK3CB, PLEKHF2, PLEKHM1, PNKP, PPIH, PPM1D,
PPP2R2A, PRCC, PRDX2, PROCA1, PRODH2, PRPSAP1, PTK2, PTMS, PTTG1, QTRT2, RAET1L, RANBP3, RARS2, RBM10, RETREG3, REXO4, RGP1, RGS13, RHOC, RICTOR, RPS6KA3, RRAD, RRAGA, RRP36, RSAD1,
SDF2L1, SELENOH, SELENOW, SETX, SIGMAR1, SINHCAF, SLC16A11, SLC25A38, SLC25A5, SLC4A1AP, SLC4A7, SLF2, SLMAP, SMS, SNAP29, SOWAHC, SOX10, SOX9, SPAG5, SPNS1, SRSF9, STAMBP, STARD7, STK40, SVBP,
TACC3, TADA1, TADA2A, TADA2B, TAF1D, TAF5L, TAP1, TBC1D10C, TBX2, TCERG1, TDP2, TEFM, TFAP4, TGFBRAP1, THOP1, TIMMDC1, TLCD1, TMEM167A, TMEM230, TNFRSF12A, TNRC6B, TOMM5, TOR2A, TPM4, TRIM46,
TSEN34, TSFM, TWF1, TXNL1, TYRO3, UBB, UBE2E3, UBE2H, UBE2Z, UBIAD1, UBR5, UQCC2, UQCC3, UQCR11, UQCRQ, USP1, VOPP1, VPS37C, VTI1B, WASHC5, WDFY3, WDR48, WDR83OS, WDTC1, YTHDF2,
ZBED11, ZEB2, ZFC3H1, ZFX, ZMIZ1, ZMYM2, ZMYND8, ZNF205, ZNF283, ZNF578, ZNRD2, ZSWIM7

Gene set: WM-115
